Organism: Candida tropicalis MYA-3404
Source: Gene Ontology annotations
Aspect: molecular function
Evidence codes: IEA electronic annotation

Genes annotated directly: enables, IEA (7):
APN1, APN2, MRE11, NTG1, RAD10, RAD2, TFP1

Further genes annotated to more specific terms (26):
DAL1, CTRG_02553, CTRG_01006, DBR1, CDL1, IRE1, CTRG_00792, CTRG_02214, CTRG_02213, MRPL3, CTRG_05752, DNA2, DCR1, CTRG_00781, RNY11, CTRG_01540, CTRG_05609, CTRG_06175, FPG1, RNH35, CTRG_00935, SEN2, CTRG_06050, CTRG_01554, RBT7,
CTRG_03553

GO term: endonuclease activity
Catalysis of the cleavage of ester linkages within nucleic acids by creating internal breaks.
Identifier: GO:0004519
Parent terms: is a nuclease activity
Child terms with annotated genes: DNA endonuclease activity (5); RNA endonuclease activity (21)
